Organism: Mus musculus
Source: Gene Ontology annotations
Aspect: molecular function
Evidence codes: IEA electronic annotation; ISO sequence orthology; ISS sequence or structural similarity

Genes annotated directly (1):
- Alkbh3 (alkB homolog 3, alpha-ketoglutarate-dependent dioxygenase): enables, IEA; ISS; ISO

GO term: mRNA N1-methyladenosine dioxygenase activity
Catalysis of the oxidative demethylation of N1-methyladenosine RNA, with concomitant decarboxylation of 2-oxoglutarate and releases oxidized methyl group on N1-methyladenosine as formaldehyde.
Identifier: GO:1990930
Parent terms: is a oxidative RNA demethylase activity
